Transcription factor: MBD2 (methyl-CpG binding domain protein 2)
Species: Homo sapiens
Database: ChEA3 tissue library, hematopoietic
Content: genes co-expressed with the factor in samples of this tissue

Co-expressed genes (300):
COTL1, SPI1, EFHD2, ARRB2, FGR, PSAP, TCIRG1, EHBP1L1, NCF2, RARA, CHMP4B, LILRB2, SNX18, RNF166, TNFRSF1B, ZBTB7B, CTSS, SERPINA1, MARK2, GNAI2, LILRA1, SLC15A3, RELT, MPEG1, ITGB2,
WAS, TLR2, MYO1F, CYBB, GMIP, LRRC25, ARAP1, FCGR2C, CTSZ, PRKACA, OGFR, PLXNB2, MS4A14, CSK, FCN1, PREX1, HLA-B, PITPNM1, CFP, UNC93B1, RXRA, THEMIS2, HK3, CEBPB, VSIR,
GRINA, VASP, ARHGEF1, CD300E, IQSEC1, NFAM1, TLR8, EVI2B, PPP1R9B, ZMYND15, CYBA, TLR4, SIGLEC5, NBEAL2, ZNF710, ARHGEF10L, SBNO2, SH3BP2, MAP2K1, IL10RA, JUNB, FMNL1, SEPTIN9, STK10, SH2B2,
LRRK2, RGS19, NADK, FGL2, RAPGEF1, MYCL, STX11, ISY1-RAB43, RIN3, SIRPA, STIMATE-MUSTN1, IQGAP1, BCL6, ZYX, PLEKHO2, HCK, MYO1G, SH3BP1, NPEPL1, C10orf105, UNC119, RNASET2, GRK6, AC079325.6, ITM2B,
MAFB, ARHGAP45, ELF4, ZNF865, GRK2, PLPPR2, PPP1R12C, SIRPB1, CSNK1G2, MYH9, DOCK2, FCGR1BP, SMPDL3A, CST3, FCGR3A, CDKN1B, FLNA, LYN, ARL8A, LIPN, RP5-966M1.6, CLEC12A, HLA-C, CORO1A, SIRPD,
ARHGAP30, PILRA, CSF1R, RASAL3, KCNQ1, LIMD2, CD101, CIC, GPBAR1, FCER1G, SLC6A6, TRAPPC14, MGAT1, RP11-120K18.3, NOD2, STAT6, IMPDH1, CD93, POU5F1P3, LASP1, TNFAIP2, LYZ, RASA3, RAB5C, PLEC,
SUN2, SECTM1, REXO1, FAM110A, ANAPC2, CAPNS1, DNAJC5, DCAF15, PRKCD, PNPLA6, ABHD17A, LILRA3, VCAN, TMEM259, TXNIP, CSTA, GNB2, FYB1, ARHGAP4, LTB4R2, RAB31, ITGAM, KNDC1, LRCH4, RAP1A,
ZNF703, PLCB2, SIGLEC22P, PNPLA2, INPPL1, SLC7A7, PBX2, TMEM170B, CCR1, CASP5, C3AR1, PLBD1, FKBP15, TAP2, GABBR1, PTPRJ, C5AR1, APOBR, TNFRSF8, MBD6, SAMHD1, KDM1B, CSNK1A1L, MAP7D1, SMARCD3,
P2RY13, IER5, MTPN, TICAM1, CLASRP, LAMP1, CD48, ARHGDIA, LYPD2, USF2, FGD2, MAPK7, BTG1, ATXN7L3, PPP1R18, FRAT1, CARD9, GAA, LCP2, LYNX1, TBC1D2, AC013264.1, KIFC2, SH3BP5L, CROCC2,
DEDD2, DNAJB2, HSPA7, PHC2, SASH3, ZMIZ2, HSPE1P18, LCP1, CCDC88B, ACTR2, OGFRL1, CLCN7, IL17RA, SRRM2, NDOR1, CYTH1, ARHGAP27, AHNAK, GLT1D1, GIMAP1-GIMAP5, LFNG, MNDA, EHD1, KLF13, TYMP,
RAB35, TKTL2, ZNF316, IL13RA1, S100A4, MSN, CYP4F22, TEPSIN, MYO9B, GPR20, PCBP1, OLIG1, ACSL1, DAGLA, LMF2, RP4-576H24.2, EMILIN2, MYOF, GCH1, HLA-A, GNB1, KLF16, GSK3A, TSC22D4, TMSB10,
MS4A7, NACC2, NCOR2, PLEKHO1, RNF19B, RPS6KA4, PPP6R2, FBRS, KCTD12, RPL35AP4, TGOLN2, SLC49A3, RNF149, MAPKAPK2, NLRC4, AC018755.18, PLEKHM2, ZNF217, FCGR1CP, CD68, GAS7, MXD3, PPP4C, ZNF513, GIMAP8
